PMC5353876-12918 2017 417 MOESM2 ESM.xlsx-MSC Senescence network-Gene B MSC
Homo sapiens, Enrichr library Rummagene transcription factors

Study: PMC5353876
Set type: gene sets mined from supplementary tables of open-access papers
Resource: https://rummagene.com/

Genes (24):
NEDD4L AXIN2 EPN1 KIF4A SMAD3 PHYHIP CDKN2B NEK6 PGR KNL1 PSMA3 CENPK PTCH1 BCL2L11 SQSTM1 CDKN2A CENPE GSK3B KIF4B BUB1B RGS7 NUF2 LIMK1 HSD17B14
